PD187416
Homo sapiens, Probes & Drugs

Targets (11):
- HDAC1 (histone deacetylase 1): biochemical pActivity 5.6
- HDAC10 (histone deacetylase 10): biochemical pActivity 5.6
- HDAC11 (histone deacetylase 11): biochemical pActivity 5.6
- HDAC2 (histone deacetylase 2): biochemical pActivity 5.6
- HDAC3 (histone deacetylase 3): biochemical pActivity 5.6
- HDAC4 (histone deacetylase 4): biochemical pActivity 5.6
- HDAC5 (histone deacetylase 5): biochemical pActivity 5.6
- HDAC6 (histone deacetylase 6): biochemical pActivity 5.6
- HDAC7 (histone deacetylase 7): biochemical pActivity 5.6
- HDAC8 (histone deacetylase 8): biochemical pActivity 5.6
- HDAC9 (histone deacetylase 9): biochemical pActivity 5.6
